Structure: OLQshDR
Species: Caenorhabditis elegans
Database: Alliance of Genome Resources curated wild-type expression
Description: Quadrant outer labial sheath
Identifier: WBbt:0004429
Parent terms: is a OL sheath cell; part of anterior ganglion (post); part of OL quadrant dorsal right sensillum

Genes expressed here (3):
- inx-13 (Innexin): (Nematoda Life Stage, in situ reporter) PMID:19621339
- mls-2 (Homeobox protein mls-2): (embryo Ce, in situ reporter) PMID:22537498
- ptr-10 (SSD domain-containing protein): (Nematoda Life Stage, in situ reporter) PMID:18508862
